Pathway: Triprolidine H1-Antihistamine Action
Species: Mus musculus
Database: SMPDB, Enrichment Map gene sets
Identifier: SMP0057581
Note: members projected from human orthologs

Genes (8):
- Gnaq (guanine nucleotide binding protein, alpha q polypeptide)
- Gnb1 (guanine nucleotide binding protein (G protein), beta 1)
- Gng2 (guanine nucleotide binding protein (G protein), gamma 2)
- Hrh1 (histamine receptor H1)
- Itpr1 (inositol 1,4,5-trisphosphate receptor 1)
- Nfkb1 (nuclear factor of kappa light polypeptide gene enhancer in B cells 1, p105)
- Plcb1 (phospholipase C, beta 1)
- Prkcb (protein kinase C, beta)
